Relations of Homo sapiens PRR11 in curated interaction databases, through Pathway Commons

PRR11 interacts with ACTG1 (BioGRID) [PMID 35271311]; AKAP1 (BioGRID) [PMID 34079125]; ARHGAP1 (BioGRID) [PMID 33961781]; ARL1 (BioGRID) [PMID 35844135]; ARL10 (BioGRID) [PMID 35844135]; BOP1 (IntAct/BioGRID) [PMID 28514442, 33961781]; BRIX1 (IntAct/BioGRID) [PMID 26186194, 28514442, 33961781]; C3orf52 (BioGRID) [PMID 33961781]; C7orf50 (BioGRID) [PMID 26186194]; CALD1 (BioGRID) [PMID 35271311]; CASC3 (BioGRID) [PMID 26186194]; CCDC86 (BioGRID) [PMID 26186194, 33961781]; CIAO1 (BioGRID) [PMID 37689310]; CTCF (IntAct/BioGRID) [PMID 26186194, 28514442]; DDX24 (IntAct/BioGRID) [PMID 26186194, 28514442, 33961781]; DDX27 (IntAct/BioGRID) [PMID 26186194, 28514442, 33961781]; DDX31 (IntAct/BioGRID) [PMID 26186194, 28514442, 33961781]; DHX30 (IntAct/BioGRID) [PMID 26186194, 28514442]; DKC1 (IntAct/BioGRID) [PMID 26186194, 28514442]; DUSP11 (IntAct/BioGRID) [PMID 26186194, 28514442, 33961781]; EBNA1BP2 (IntAct/BioGRID) [PMID 26186194, 28514442]; ELAVL2 (BioGRID) [PMID 26186194]; ESR1 (IntAct/BioGRID) [PMID 31527615]; ESR2 (BioGRID) [PMID 29509190]; FTL (BioGRID) [PMID 33961781].
PRR11 interacts with FTSJ3 (IntAct/BioGRID) [PMID 26186194, 28514442, 33961781]; FUT9 (BioGRID) [PMID 33961781]; GLYR1 (IntAct/BioGRID) [PMID 26186194, 28514442, 33961781]; GNL2 (IntAct/BioGRID) [PMID 26186194, 28514442, 33961781]; GNPDA2 (BioGRID) [PMID 33961781]; GPATCH4 (BioGRID) [PMID 26186194]; H1-1 (IntAct/BioGRID) [PMID 26186194, 28514442, 33961781]; HNF4A (BIND) [PMID 14988562]; HP1BP3 (BioGRID) [PMID 26186194, 33961781]; IL4R (IntAct/BioGRID) [PMID 28514442, 33961781]; KCNA2 (BioGRID) [PMID 33961781]; KNOP1 (BioGRID) [PMID 26186194]; KRI1 (BioGRID) [PMID 26186194]; KRR1 (BioGRID) [PMID 26186194]; LARP1 (IntAct/BioGRID) [PMID 26186194, 28514442]; LIN28B (BioGRID) [PMID 26186194]; LLPH (BioGRID) [PMID 26186194, 33961781]; LYAR (BioGRID) [PMID 26186194]; MOV10 (IntAct/BioGRID) [PMID 26186194, 28514442, 33961781]; MRPL38 (BioGRID) [PMID 26186194]; MTCH2 (BioGRID) [PMID 32877691]; MYBBP1A (IntAct/BioGRID) [PMID 26186194, 28514442]; MYC (IntAct/BioGRID) [PMID 21150319, 29467282]; NIP7 (BioGRID) [PMID 26186194]; NOC3L (BioGRID) [PMID 26186194].
PRR11 interacts with NOC4L (IntAct/BioGRID) [PMID 26186194, 28514442, 33961781]; NOL12 (BioGRID) [PMID 26186194]; NOP16 (BioGRID) [PMID 26186194]; NOP2 (IntAct/BioGRID) [PMID 26186194, 28514442]; NOP53 (BioGRID) [PMID 26186194]; NSA2 (IntAct/BioGRID) [PMID 26186194, 28514442]; NSD2 (IntAct/BioGRID) [PMID 26186194, 28514442, 33961781]; NVL (IntAct/BioGRID) [PMID 26186194, 28514442, 33961781]; OCIAD1 (BioGRID) [PMID 32877691]; ONECUT1 (BIND) [PMID 14988562]; OSBPL5 (IntAct/BioGRID) [PMID 28514442, 33961781]; PABPC4 (BioGRID) [PMID 26186194]; PAK1IP1 (IntAct/BioGRID) [PMID 26186194, 28514442]; PES1 (BioGRID) [PMID 26186194]; PIPSL (BioGRID) [PMID 33961781]; POP1 (IntAct/BioGRID) [PMID 26186194, 28514442]; PPAN (IntAct/BioGRID) [PMID 26186194, 28514442, 33961781]; PRDM15 (IntAct/BioGRID) [PMID 26186194, 28514442, 33961781]; PRKRA (BioGRID) [PMID 33961781]; PUM3 (IntAct/BioGRID) [PMID 26186194, 28514442]; PURA (BioGRID) [PMID 26186194]; PWP1 (BioGRID) [PMID 26186194]; RAB7A (BioGRID) [PMID 34432599]; RAF1 (BioGRID) [PMID 36244648]; RBM28 (IntAct/BioGRID) [PMID 26186194, 28514442, 33961781].
PRR11 interacts with RBM34 (IntAct/BioGRID) [PMID 26186194, 28514442]; REXO4 (IntAct/BioGRID) [PMID 26186194, 28514442, 33961781]; RHBDD1 (BioGRID) [PMID 31177093]; RHOT2 (BioGRID) [PMID 32877691]; RPF2 (IntAct/BioGRID) [PMID 26186194, 28514442]; RPL10A (BioGRID) [PMID 26186194]; RPL13A (BioGRID) [PMID 26186194]; RPL15 (BioGRID) [PMID 26186194]; RPL18A (IntAct/BioGRID) [PMID 28514442]; RPL23A (BioGRID) [PMID 26186194]; RPL26L1 (IntAct/BioGRID) [PMID 26186194, 28514442, 33961781]; RPL3 (IntAct/BioGRID) [PMID 26186194, 28514442, 33961781]; RPL4 (IntAct/BioGRID) [PMID 28514442]; RPL7L1 (IntAct/BioGRID) [PMID 26186194, 28514442]; RPS13 (IntAct/BioGRID) [PMID 26186194, 28514442, 33961781]; RPS15 (IntAct/BioGRID) [PMID 26186194, 28514442, 33961781]; RPS3 (IntAct/BioGRID) [PMID 28514442]; RPS3A (IntAct/BioGRID) [PMID 26186194, 28514442, 33961781]; RRP12 (IntAct/BioGRID) [PMID 26186194, 28514442, 33961781]; RRP8 (IntAct/BioGRID) [PMID 26186194, 28514442, 33961781]; RRS1 (BioGRID) [PMID 26186194]; RSBN1 (BioGRID) [PMID 26186194]; RSL1D1 (BioGRID) [PMID 33961781]; RSL24D1 (IntAct/BioGRID) [PMID 26186194, 28514442]; SEC61B (BioGRID) [PMID 32788342].
PRR11 interacts with SEC63 (BioGRID) [PMID 33957083]; SF3B1 (IntAct/BioGRID) [PMID 26186194, 28514442, 33961781]; SF3B2 (IntAct/BioGRID) [PMID 26186194, 28514442, 33961781]; SORD (IntAct/BioGRID) [PMID 26186194, 28514442, 33961781]; SOX2 (BioGRID) [PMID 34732716]; STAU1 (IntAct/BioGRID) [PMID 26186194, 28514442, 33961781, 36232890]; STAU2 (IntAct/BioGRID) [PMID 26186194, 28514442]; SURF6 (BioGRID) [PMID 26186194]; TGFA (BioGRID) [PMID 33961781]; TNFRSF1B (BioGRID) [PMID 33961781]; TSR1 (BioGRID) [PMID 26186194]; TTF1 (IntAct/BioGRID) [PMID 26186194, 28514442, 33961781]; UPF1 (IntAct/BioGRID) [PMID 26186194, 28514442, 33961781]; UTP23 (IntAct/BioGRID) [PMID 26186194, 28514442, 33961781]; ZBTB11 (BioGRID) [PMID 26186194, 33961781]; ZBTB24 (IntAct/BioGRID) [PMID 26186194, 28514442, 33961781]; ZCCHC3 (BioGRID) [PMID 26186194]; ZCRB1 (IntAct/BioGRID) [PMID 26186194, 28514442, 33961781]; ZNF189 (IntAct/BioGRID) [PMID 26186194, 28514442]; ZNF22 (BioGRID) [PMID 26186194]; ZNF512 (IntAct/BioGRID) [PMID 26186194, 28514442]; ZNF668 (IntAct/BioGRID) [PMID 26186194, 28514442, 33961781]; ZNF689 (IntAct/BioGRID) [PMID 26186194, 28514442, 33961781]; ZNF771 (IntAct/BioGRID) [PMID 26186194, 28514442]; ZNF800 (IntAct/BioGRID) [PMID 26186194, 28514442, 33961781].